enlarged liver sinusoidal spaces
Mus musculus (genes given as human orthologs), Harmonizome dataset MPO Gene-Phenotype Associations

larger than normal sized blood-filled cavities in the liver (Mammalian Phenotype Ontology, MP_0000602)

Link: http://www.informatics.jax.org/searches/Phat.cgi?id=MP:0000602
Set type: phenotype
Association: gene-phenotype associations from phenotyping studies of knockout mice
Measurement: association by various assays depending on phenotype

Genes (15):
ACVRL1 FOXP3 GNMT HGF HSPG2 JAK1 JARID2 MAP2K4 MED1 MET MTF1 NOTCH1 RB1 SLC20A1 SPTA1
